# Muscle Fibers Skeletal

Organism: Mus musculus
Source: miEAA, miRWalk Organs mature

microRNAs (4):
mmu-miR-133b-3p, mmu-miR-206-3p, mmu-miR-26a-5p, mmu-miR-486a-5p
